Gene list: PMC4404064-12885 2015 1212 MOESM2 ESM.pdf-2-MTERFD3 MTERF2
Species: Homo sapiens
Database: Enrichr library Rummagene transcription factors
Study: PMC4404064
Set type: gene sets mined from supplementary tables of open-access papers
Resource: https://rummagene.com/

Genes (32):
- ABCB7 (ATP binding cassette subfamily B member 7)
- ADAMTS1 (ADAM metallopeptidase with thrombospondin type 1 motif 1)
- ARG2 (arginase 2)
- BCL2 (BCL2 apoptosis regulator)
- CCNB2 (cyclin B2)
- CCNE1 (cyclin E1)
- CDH13 (cadherin 13)
- CDK2 (cyclin dependent kinase 2)
- CEBPA (CCAAT enhancer binding protein alpha)
- CHFR (checkpoint with forkhead and ring finger domains)
- CYB5A (cytochrome b5 type A)
- CYP4F3 (cytochrome P450 family 4 subfamily F member 3)
- DICER1 (dicer 1, ribonuclease III)
- E2F1 (E2F transcription factor 1)
- FECH (ferrochelatase)
- FLT3 (fms related receptor tyrosine kinase 3)
- GART (phosphoribosylglycinamide formyltransferase, phosphoribosylglycinamide synthetase, phosphoribosylaminoimidazole synthetase)
- GCAT (glycine C-acetyltransferase)
- GDF15 (growth differentiation factor 15)
- HSP90B1 (heat shock protein 90 beta family member 1)
- HSP90B2P (heat shock protein 90 beta family member 2, pseudogene)
- IQGAP1 (IQ motif containing GTPase activating protein 1)
- MRPL27 (mitochondrial ribosomal protein L27)
- PCK2 (phosphoenolpyruvate carboxykinase 2, mitochondrial)
- PHLPP1 (PH domain and leucine rich repeat protein phosphatase 1)
- PHLPP2 (PH domain and leucine rich repeat protein phosphatase 2)
- SHMT2 (serine hydroxymethyltransferase 2)
- SOD1 (superoxide dismutase 1)
- TCL1A (TCL1 family AKT coactivator A)
- TGM2 (transglutaminase 2)
- TIMM50 (translocase of inner mitochondrial membrane 50)
- TIMP3 (TIMP metallopeptidase inhibitor 3)
